Curated Gene Ontology annotations of one organism
Evidence codes: ISS sequence or structural similarity

glycerol metabolic process (biological process, GO:0006071)
- glpK (Glycerol kinase): involved in, ISS

ATP-dependent diacylglycerol kinase activity (molecular function, GO:0004143)
- dagK (Diacylglycerol kinase): enables, ISS

glycerol kinase activity (molecular function, GO:0004370)
- glpK: enables, ISS

glycine-tRNA ligase activity (molecular function, GO:0004820)
- glyQS (Glycine--tRNA ligase): enables, ISS

proline:sodium symporter activity (molecular function, GO:0005298)
- putP (Sodium/proline symporter): enables, ISS

protein dimerization activity (molecular function, GO:0046983)
- glyQS: enables, ISS

protein histidine kinase activity (molecular function, GO:0004673)
- walK (Sensor protein kinase WalK): enables, ISS

extracellular region (cellular component, GO:0005576)
- sbi (Immunoglobulin-binding protein Sbi): located in, ISS

plasma membrane (cellular component, GO:0005886)
- sbi: located in, ISS

Organism: Staphylococcus aureus subsp. aureus USA300_TCH1516
